GO term: cyclin D1-CDK6 complex
Species: Rattus norvegicus
Database: Gene Ontology annotations
Description: A protein complex consisting of cyclin D1 and cyclin-dependent kinase 6 (CDK6). Cyclins are characterized by periodicity in protein abundance throughout the cell cycle. Cyclin-dependent kinases represent a family of serine/threonine protein kinases that become active upon binding to a cyclin regulatory partner.
Identifier: GO:0097131
Parent terms: is a cyclin-dependent protein kinase holoenzyme complex
Aspect: cellular component
Evidence codes: IEA electronic annotation; ISO sequence orthology

Genes annotated directly (2):
- Ccnd1 (cyclin D1): part of, IEA; ISO
- Cdk6 (cyclin-dependent kinase 6): part of, IEA; ISO
